Organism: Homo sapiens
Source: Gene Ontology annotations
Aspect: biological process
Evidence codes: IDA direct assay; IEA electronic annotation

Genes annotated directly (1):
- NEMF (nuclear export mediator factor): involved in, IDA PMID:33406423; IDA PMID:33909987; IEA

GO term: CAT tailing
The C-terminal elongation of 60S-anchored stalled nascent polypeptide chains with untemplated alanine and threonine tails (CAT tails). CAT tails participate in the recognition of stalled nascent chains by the ribosome quality control system.
Identifier: GO:0140708
Parent terms: is a cytoplasmic translational elongation; part of rescue of stalled cytosolic ribosome; part of ribosome-associated ubiquitin-dependent protein catabolic process
